Gene list: PMC6797170 F7
Species: Homo sapiens
Database: Enrichr library PFOCR Pathways 2023
Study: PMC6797170
Set type: genes read from a pathway figure of a published paper
Resource: https://pfocr.wikipathways.org/

Genes (22):
A2M F10 F3 F5 F7 F8 F9 KNG1 KNG2 PLG SERPINA1 SERPINA1A SERPINA1B SERPINA1C SERPINA1D SERPINA1E SERPINC1 SERPINE1 SERPINF2 TFPI THBD VWF
